negative regulation of dephosphorylation (GO:0035305)
Mus musculus, miEAA, GO Annotations indirect mature

microRNAs (1):
- mmu-miR-124-3p
